SCC-9
Homo sapiens, Enrichr library DepMap CRISPR GeneDependency CellLines 2023

Set type: genes whose CRISPR knockout reduces the fitness of a cancer cell line
Resource: https://depmap.org/

Genes (615):
AARS2, AARSD1, ABHD11, ACSL3, ADAM2, ADAT2, ADSS2, ALG10, ALG10B, ALG5, ANGPTL5, ANKRD17, ANKRD49, AP1G1, AP3B1, AP3S1, APIP, AQP7, ARHGEF39, ARHGEF7, ARID2, ARL8B, ARMC6, ARPP19, ASCC3,
ATF7, ATOSB, ATP23, ATP5MC2, ATP6V0A1, ATP6V0E1, ATXN10, AUP1, BARD1, BAZ1B, BCL2L13, BET1, BMAL2, BMF, BNIP3, BOLA3, BRAT1, BRCA1, BRCA2, BRK1, BTAF1, C12orf75, C16orf90, C19orf25, C1orf162,
C1QBP, C3orf38, C9orf78, CA9, CACYBP, CASC3, CBLL1, CBX1, CBX3, CCDC12, CCDC38, CCDC9, CCDC93, CCIN, CCL21, CCL7, CCNC, CCNE2, CD2, CD72, CDK6, CEACAM7, CEBPD, CEP290, CEP295,
CEP55, CEP97, CERS5, CHCHD3, CHUK, CIMAP3, CIMIP2B, CKAP2, CKS2, CLCC1, CLPB, CLTA, CLTCL1, CNIH1, COA5, COA7, COASY, COCH, COG2, COG4, COG6, COMMD10, COQ2, CPAMD8, CPOX,
CREB3, CREBBP, CRIP3, CRIPT, CS, CSF3, CSNK2A2, CTC1, CTDNEP1, CTDSPL2, CUL2, CYB5R4, CYFIP1, CYP3A43, DAP, DAXX, DAZL, DCP2, DDX19A, DDX50, DERL1, DERL2, DHODH, DIPK1A, DLD,
DLST, DNAJC7, DPM1, DPY30, DRAP1, DSTN, DUXA, EAF1, EDEM2, EED, EEF1A1, EEFSEC, EEIG2, EFR3A, EGFR, ELOF1, EMID1, ENO1, EPC2, EPOP, ERCC6L, ERGIC2, EXOC8, EZH1, FAM168A,
FAM220A, FAM221B, FAM229A, FAM25A, FANCD2, FAR2, FBLIM1, FBXL3, FBXO47, FCGR1A, FGFR1OP2, FH, FIS1, FNDC7, FOSL1, FOXN1, FUBP1, GAB4, GABARAP, GADD45GIP1, GALT, GATAD2A, GATB, GBA2, GCSH,
GDF1, GET1, GFM2, GGT1, GGTLC1, GIPC2, GJA3, GLIPR2, GLRX5, GMNN, GNE, GOSR1, GPI, GPX8, GRAP, GSDMA, GTF2A1L, GTF2I, H1-2, H2AC8, H3C11, HAP1, HAPLN2, HAPSTR1, HCFC1R1,
HDHD5, HIBCH, HIKESHI, HINT2, HJV, HNRNPUL2, HOXC4, HOXC6, HSPA13, ICE2, IDH3A, IER3IP1, IGLON5, IKBKG, IL31RA, IMMT, INTS10, INTS13, INTS14, INTS15, INTS4, IPPK, IRF2BP1, IST1, ISYNA1,
ITGA1, KAT2A, KATNB1, KDELR2, KGD4, KIF14, KIFBP, KLF16, KLHL11, KLHL42, KNTC1, KPNA4, KRT10, KRT8, KRTAP4-5, KRTAP9-6, KRTAP9-9, LAMTOR4, LCE1F, LCE2C, LEMD3, LIAS, LIG1, LIN54, LIPT1,
LLPH, LRRC37B, LSM12, LSM14A, LUC7L2, MALL, MANSC4, MAP1LC3B2, MAP3K7, MAPK1IP1L, MARK2, MATR3, MCPH1, MDM2, MEAF6, MED10, MED16, MED19, MED24, MED25, MELK, METTL1, METTL15, METTL17, MIA2,
MIMS1, MIPEP, MITD1, MIX23, MLX, MON2, MPHOSPH8, MPI, MPPE1, MRE11, MRPL11, MRPL15, MRPL16, MRPL18, MRPL28, MRPL3, MRPL48, MRPL54, MRPL58, MRPS18C, MRPS28, MRPS35, MRPS7, MSL1, MSMP,
MT1F, MTERF3, MTIF3, MYCBP, NAGLU, NANP, NARS2, NASP, NCKAP1, NCOA4, NCOA5, NCOA6, NCOR1, NDUFA13, NDUFA5, NDUFAF2, NDUFB1, NDUFB4, NDUFB5, NDUFB6, NEK10, NFATC2IP, NFU1, NIPA2, NKAPD1,
NME2, NOSIP, NPEPPS, NPM1, NPR2, NRAS, NRBF2, NSFL1C, NSMCE1, NSMCE2, NSMCE4A, NSRP1, NSUN4, NUP35, NUPR2, ODR4, ORC3, PARD6B, PAXIP1, PCGF2, PCNP, PDCD5, PDCD6IP, PDCL2, PDE7A,
PDPR, PEF1, PHF24, PHKG1, PICALM, PIGO, PIK3R1, PIK3R4, PIN4, PLEKHM1, PLG, PMM2, PNISR, POLR1D, POLR1G, POLR2M, PPIP5K2, PPP2R2A, PPP3CB, PPP3R1, PPP6C, PRKAG1, PRODH, PROKR2, PRORP,
PRPF39, PSMC3IP, PSME3, PSMG1, PSTK, PTAR1, PTCD1, PTGES3, PTPN1, PTTG1, RAB10, RAB18, RAB1A, RAB5C, RAB7A, RABGEF1, RAD18, RANBP1, RAPGEFL1, RARS2, RASSF8, RBSN, RECK, RELA, REP15,
REST, REV3L, RFC1, RGP1, RGS13, RHOA, RHOC, RMI2, RMND5A, RNASEK, RNF180, RNF31, RNF38, RPL13A, RPL15, RPL21, RPL22L1, RPL23A, RPL35A, RPL36A, RPL6, RPL7L1, RPP25L, RPRD1B, RPS10,
RPS2, RPSA, RRAGA, RRM2B, RRN3, RSPH9, RTRAF, RTTN, RUSC2, SAFB, SAR1A, SAT2, SCAF1, SCG5, SCGB2A1, SCNM1, SCYL1, SDHAF2, SEC23IP, SEC31A, SELENOK, SEPHS2, SIGMAR1, SINHCAF, SIT1,
SLC25A1, SLC25A18, SLC25A26, SLC25A40, SLC2A1, SLC35A1, SLC39A10, SLC4A7, SLF1, SLTM, SMARCAL1, SMG1, SMIM7, SMS, SNRPD3, SNX32, SNX6, SOCS3, SOCS5, SP110, SPAG8, SPATA31F1, SPATA31G1, SPECC1L, SPNS1,
SPRR1B, SPTSSA, SREK1, STAG1, STAMBP, STAT5B, STEEP1, STK38L, STN1, STOML2, STXBP3, SUCLA2, SUCLG1, SUGP2, SUMO2, SURF4, SUZ12, SVBP, SYNCRIP, TADA2A, TAF11, TAF13, TAS2R46, TATDN2, TBC1D10B,
TDG, TEAD1, TEAD3, TEFM, TEN1, TESK1, TFAP4, TGIF1, THAP12, THAP5, THOC6, THRA, THRAP3, TIPARP, TIPRL, TM2D1, TM2D2, TM9SF3, TMED5, TMED7, TMEM167A, TMEM216, TMEM41B, TMEM8B, TNPO1,
TOMM6, TOP3B, TOR1AIP2, TOR2A, TOX4, TPK1, TPM2, TPRKB, TRAF2, TRAPPC13, TRAPPC2L, TRMT1, TRMT10C, TRMT11, TRMT6, TROAP, TSFM, TSLIG3B, TTC19, TUBB4B, TUBG2, TWF1, TWNK, TXNDC11, TXNRD1,
UAP1, UBA5, UBE2G2, UBE2H, UBE2V1, UBE2V2, UBIAD1, UBR5, UFC1, UFM1, UGP2, UMPS, UNC13B, UNC50, UQCC3, UQCRB, UQCRQ, UROS, USE1, USP1, USP18, VCL, VCPKMT, VDAC2, VEZF1,
VPS29, VPS36, VPS4B, VPS52, VPS54, VTI1B, WAC, WARS2, WDR26, WDR36, WDR48, WDR70, WDR73, WWTR1, XAGE3, YAP1, YEATS2, YIPF5, YPEL1, YTHDF2, YWHAZ, ZBTB41, ZC3H13, ZDHHC17, ZDHHC8,
ZFAND5, ZFC3H1, ZNF143, ZNF222, ZNF257, ZNF273, ZNF285, ZNF569, ZNF658, ZNF706, ZNF730, ZNF91, ZRANB2, ZWILCH, ZZZ3
